Factor: ceh-79 (Homeobox domain-containing protein)
Species: Caenorhabditis elegans
Database: GTRD 18.06
Method: at least one ChIP-seq meta-cluster of the factor in the promoter, -1000 to +100 bp from the transcription start site

Bound genes (13):
C51F7.3, C51F7.4, F44E5.4, F44E5.5, K01G5.10, pck-2, rpl-3, T03F7.14, T03F7.8, tasp-1, W05B2.8, ZK994.7, ZK994.t2
